Organism: Sus scrofa
Source: Gene Ontology annotations
Aspect: biological process
Evidence codes: IBA biological aspect of ancestor; IEA electronic annotation

Genes annotated directly (2):
- SIX3 (SIX homeobox 3): involved in, IEA
- TAFA1 (TAFA chemokine like family member 1): involved in, IBA; IEA

GO term: neuroblast differentiation
The process in which a relatively unspecialized cell acquires specialized features of a neuroblast. There are at least four stages through which the pluripotent cells of epiblast or blastula become neuroblasts.
Identifier: GO:0014016
Parent terms: is a cell differentiation; part of generation of neurons
